selective tooth agenesis
Homo sapiens, Harmonizome dataset HPO Gene-Disease Associations

A tooth disease characterized by failure to develop on or more missing teeth. (Human Disease Ontology, DOID_0050591)

Link: http://compbio.charite.de/hpoweb/showterm?id=HP:0001592
Set type: phenotype
Association: gene-phenotype associations by mapping disease genes to disease phenotypes
Measurement: association by data aggregation

Genes (11):
- ATR (ATR checkpoint kinase)
- B3GLCT (beta 3-glucosyltransferase)
- BLM (BLM RecQ like helicase)
- CDH3 (cadherin 3)
- EIF4A3 (eukaryotic translation initiation factor 4A3)
- FLNA (filamin A)
- GJA1 (gap junction protein alpha 1)
- GLI2 (GLI family zinc finger 2)
- LTBP3 (latent transforming growth factor beta binding protein 3)
- NAA10 (N-alpha-acetyltransferase 10, NatA catalytic subunit)
- TP63 (tumor protein p63)
